# TG(22:5(7Z,10Z,13Z,16Z,19Z)/22:6(4Z,7Z,10Z,13Z,16Z,19Z)/o-18:0)

Organism: Homo sapiens
Source: Harmonizome dataset HMDB Metabolites of Enzymes
Set type: metabolite
Association: protein-metabolite associations by manual literature curation
Measurement: association by literature curation

Genes (34):
APOA1, APOA4, APOA5, APOB, APOC3, APOE, CD36, CEL, CES1, CETP, CPT1A, CPT1B, CPT2, DGAT1, DGAT2, LIPA, LIPC, LIPE, LIPF, LIPG, LPL, MGLL, MOGAT1, MOGAT2, MOGAT3,
MTTP, P4HB, PLB1, PNLIP, PNLIPRP1, PNLIPRP2, PNPLA3, PNPLA4, SLC27A1

Link: http://www.hmdb.ca/metabolites/HMDB55890
